rno-miR-301b-3p
Rattus norvegicus, miRDB v6.0

Method: targets predicted by MirTarget, scored from 50 to 100; a score above 80 is most likely real

Predicted targets, score 80 to 90 (81):
Cd69 Bmpr2 Miga2 Grb10 Ankib1 Lurap1 Slc19a2 Wnt2b Jade1 Iscu Hs3st5 Tmem196 Irf1 Lrp4 Armc6 Ythdf2 Ccdc126 Mfsd6 Ddx6 Psap Kcnk15 Stx6 Smarcd2 Memo1 Pxk
Daam1 Acsl1 Plaa Pou3f2 Mmgt1 Setd7 Kcna4 Psd Nek9 Stim2 Atp2b2 Tbc1d8 Wdr20 Arhgap1 Ldlrad4 Gja1 Lrrtm2 Pgm2l1 Slc24a2 Rasd1 Clcn3 Tdp2 Socs6 Wdfy3 Nol4
Sall3 Fermt2 Slc44a1 Smoc2 Chmp3 Blcap Itpr1 Pparg Abcc5 Ptp4a1 Stimate Mdfic Tes Rai2 Mtmr10 Btg1 Vps29 Gon4l Sphk2 Rnf216 Spart Prkaa1 Pcsk5 Dync1li2 Uba3
Filip1 Btbd7 Dll1 Tbl1xr1 Tnrc6a Mon2

Predicted targets, score 90 to 100 (48):
- Lgalsl (galectin-like)
- Csmd1 (CUB and Sushi multiple domains 1)
- Vps37a (VPS37A subunit of ESCRT-I)
- Rap2c (RAP2C, member of RAS oncogene family)
- Phaf1 (phagophore assembly factor 1)
- Snx2 (sorting nexin 2)
- Emx2 (empty spiracles homeobox 2)
- Chst1 (carbohydrate sulfotransferase 1)
- Mphosph9 (M-phase phosphoprotein 9)
- Sfmbt1 (Scm-like with four mbt domains 1)
- Map3k12 (mitogen activated protein kinase kinase kinase 12)
- Wee1 (WEE1 G2 checkpoint kinase)
- Eda (ectodysplasin-A)
- Zfyve9 (zinc finger FYVE-type containing 9)
- Mid1ip1 (MID1 interacting protein 1)
- St18 (ST18 C2H2C-type zinc finger transcription factor)
- Ubl3 (ubiquitin-like 3)
- Ulk2 (unc-51 like autophagy activating kinase 2)
- Laptm4a (lysosomal protein transmembrane 4 alpha)
- Chd5 (chromodomain helicase DNA binding protein 5)
- Neurog1 (neurogenin 1)
- Mybl1 (MYB proto-oncogene like 1)
- Ldaf1 (lipid droplet assembly factor 1)
- Cpeb1 (cytoplasmic polyadenylation element binding protein 1)
- Hprt1 (hypoxanthine phosphoribosyltransferase 1)
- Arhgap12 (Rho GTPase activating protein 12)
- Usp8 (ubiquitin specific peptidase 8)
- Fibin (fin bud initiation factor homolog)
- Impdh1 (inosine monophosphate dehydrogenase 1)
- Usp32 (ubiquitin specific peptidase 32)
- Kbtbd8 (kelch repeat and BTB domain containing 8)
- Tfcp2l1 (transcription factor CP2-like 1)
- Enpp5 (ectonucleotide pyrophosphatase/phosphodiesterase family member 5)
- Clip1 (CAP-GLY domain containing linker protein 1)
- Gpr137c (G protein-coupled receptor 137C)
- Atg16l1 (autophagy related 16-like 1)
- Fbxo48 (F-box protein 48)
- Slc9a2 (solute carrier family 9 member A2)
- Fmr1 (fragile X messenger ribonucleoprotein 1)
- Wnk1 (WNK lysine deficient protein kinase 1)
- Acsl4 (acyl-CoA synthetase long-chain family member 4)
- Prkd3 (protein kinase D3)
- Mb21d2 (Mab-21 domain containing 2)
- Dsel (dermatan sulfate epimerase-like)
- Pik3cb (phosphatidylinositol-4,5-bisphosphate 3-kinase, catalytic subunit beta)
- Kdm2a (lysine demethylase 2A)
- Zbtb4 (zinc finger and BTB domain containing 4)
- Cdk19 (cyclin-dependent kinase 19)

Transcript models since retired from RefSeq, score 80 or more (1):
NM_001108304
